# Ubn2 (ubinuclein 2)

Organism: Mus musculus
Source: TFLink, small- and large-scale evidence

Targets (274):
2210418O10Rik, 2700049A03Rik, 3110070M22Rik, Aanat, Abcg2, Abhd17b, Acat2, Agpat3, Agtrap, Ahnak2, Apoc2, Apoc4, Arhgap23, Arhgef2, Atp5f1b, Atp6v1g2, B3gnt5, Bcl2, Bcl2l12, Bmp4, Bricd5, Btbd9, Cables1, Cabp1, Carf,
Catsper2, Ccdc116, Cd248, Cdc5l, Cdk17, Cds2, Cebpb, Celf5, Cenph, Cep63, Cfap97d1, Chat, Chd5, Ciapin1, Cibar1, Ckap4, Clec2l, Cmtr2, Cnih2, Cobl, Cog4, Coil, Col18a1, Col26a1, Coq5,
Coq8b, Crb3, Csde1, Cse1l, Cspp1, Cyp20a1, Cyp4f13, Dcaf5, Dennd1b, Dlg1, Dnah2, Dnaja1, Dnajb11, Dnal1, Dner, Doc2b, Drc8, Dusp3, Dux, Eif3f, Entpd3, Epb41l5, Fam43b, Fchsd1, Fjx1,
Frmpd1, Fryl, Ganab, Glrx3, Gm10715, Gm10717, Gm10718, Gm10719, Gm10720, Gm10722, Gm10800, Gm11168, Gm14401, Gm21411, Gm21738, Gpr19, Gpr84, Grb7, Gsta2, Gsta3, Gtf2ird1, H2bc4, Hba-x, Helz, Hic1,
Hsd17b8, Hsp90ab1, Idh3b, Ifrd1, Ifrd2, Igsf3, Ino80d, Inpp1, Iqce, Irf3, Irf5, Kat14, Katnbl1, Kctd6, Kdm2b, Khdc4, Kif26a, Kif5a, Klf12, Kras, Llgl1, Lpgat1, Lrrc8c, Map4k4, Mapk3,
Mark1, Mat2b, Mbd6, Mcc, Metap2, Mettl17, Mettl25b, Mga, Mllt10, Mmel1, Morc3, Mpnd, Mpzl1, Mrpl24, Msc, Mterf2, Mtss1, Myo1g, Ndel1, Ndufb10, Ndufs5, Nfyb, Nherf2, Nme7, Npr1,
Nrarp, Nrcam, Nudc, Onecut3, Or6s1, Paip1, Paip2b, Pcsk2, Pde7b, Pdpk1, Pebp1, Pepd, Pgls, Phf10, Phf21a, Pi4k2a, Pnisr, Ppfibp2, Ppp1r1a, Ppp2r2a, Ppp4r4, Prim2, Prmt5, Prpf38a, Psma6,
Ptp4a1, Rab14, Raet1d, Ralgps1, Rars1, Rasa2, Rbm25, Rere, Rgs12, Rgs8, Rhobtb1, Rilpl1, Rnf157, Rnf182, Rnf2, Rnf225, Rnf227, Rorc, Rsph10b, Safb, Scamp3, Sctr, Sec16b, Sec23a, Sec24d,
Sec61a2, Septin9, Serpinb6c, Sfi1, Sgk2, Shank1, Sharpin, Shisa5, Slc11a1, Slc25a20, Slc29a4, Slc5a11, Slc7a1, Slco5a1, Smarca5, Smpd1, Snapc5, Spata31e2, Speg, Sptbn2, Srp72, Srrt, Stat5a, Stk4, Stx16,
Sult5a1, Syngr3, Tada1, Tap1, Tarbp1, Tex54, Tmcc1, Tmcc3, Tmem230, Tmem267, Tmem278, Tmprss5, Tnnt1, Tomm5, Tox2, Traf5, Trim66, Trip12, Trmt13, Trpc4ap, Tsg101, Tspyl3, Tsr1, Tstd2, Ttc9b,
Ube2e1, Unc119b, Usp16, Vars2, Vezf1, Vps29, Wiz, Wnt4, Wnt5b, Ydjc, Zfp106, Zfp236, Zfp30, Zfp638, Zfp667, Zfp771, Zfp825, Zfp874a, Zfp936, Zfp981, Zfp988, Zfp998, Znhit3, Zpld2
